# intracellular sodium-activated potassium channel activity

Organism: Macaca mulatta
Source: Gene Ontology annotations
Aspect: molecular function
Evidence codes: IBA biological aspect of ancestor; IEA electronic annotation

Enables the transmembrane transfer of potassium by a channel that opens in response to stimulus by a sodium ion or ions. Transport by a channel involves facilitated diffusion of a solute (by an energy-independent process) involving passage through a transmembrane aqueous pore or channel, without evidence for a carrier-mediated mechanism. Sodium activated potassium channels have distinctive properties, including a large single channel conductance, subconductance states, and a block of single channel currents at positive potentials, similar to inward rectification.

Genes annotated directly (2):
- KCNT2 (potassium sodium-activated channel subfamily T member 2): enables, IBA; IEA
- KCNT1 (potassium sodium-activated channel subfamily T member 1): enables, IEA; IBA

Identifier: GO:0005228
Synonyms: intracellular sodium activated potassium channel activity
Parent terms: is a potassium channel activity; is a monoatomic ion-gated channel activity; is a ligand-gated monoatomic cation channel activity
